Disease: Sjogren-Larsson syndrome
Species: Xenopus laevis
Database: Alliance of Genome Resources disease annotations
Description: A syndrome that is characterized by ichthyosis, mental retardation, spastic paraparesis, macular dystrophy, and leukoencephalopathy, and has material basis in autosomal recessive inheritance of homozygous or compound heterozygous mutation in the aldehyde dehydrogenase 3 family member A2 (ALDH3A2) gene, which encodes fatty aldehyde dehydrogenase, on chromosome 17p11.
Identifier: DOID:14501
Synonyms: ALDH3A2-RELATED CONDITION; ALDH3A2-RELATED DISORDERS; congenital icthyosis, mental retardation, spasticity syndrome; FALDH deficiency; fatty acid alcohol oxidoreductase deficiency; Fatty Alcohol:NAD+ Oxidoreductase Deficiency
Parent terms: is a autosomal recessive disease; is a ichthyosis; is a syndrome; is a Genetic Skin Diseases; is a lipid storage disease
Evidence codes: IEA electronic annotation

Associated genes (2):
- aldh3a2.L (aldehyde dehydrogenase 3 family member A2 L homeolog): implicated via orthology, IEA based on ALDH3A2 (Hsa)
- aldh3a2.S (aldehyde dehydrogenase 3 family member A2 S homeolog): implicated via orthology, IEA based on ALDH3A2 (Hsa)
